Transcription factor: ZNF410 (zinc finger protein 410)
Species: Homo sapiens
Database: ChEA3 tissue library, hematopoietic
Content: genes co-expressed with the factor in samples of this tissue

Co-expressed genes (300):
RP11-18B3.2, KRT8P40, ZNF230, LRRC75A, BUD31P2, RP11-265D20.1, KRT16P4, RBM11, SLC22A12, AC072061.2, AC083760.1, RP11-465I4.3, RP11-65B7.2, ELOBP1, HDAC1P1, CCDC150, LCE2A, RP11-316J7.4, PGBD1, CTC-550B14.10, RPL23, RPSAP52, ZNF772, RP13-492C18.2, NARS2,
RP11-536L3.4, RP11-141C7.3, AC002543.2, SKIL, CRIP1P4, ESAM, PTPN2P2, SLC68A1, RP11-80H5.5, RP11-364P2.2, MLLT3, CTD-2587H24.4, KRT8P18, RGPD5, RP11-549A6.1, EEF1A1P25, WTAP, ZNF440, RP11-585F1.6, RPS23P1, RP11-573G6.2, SEC22B, MIER1, RPL35AP33, CHIA,
RP11-793I11.1, CFAP210, NDE1P2, DSEL, RP4-560B9.4, WDR31, PIGR, AC009500.2, OR52N4, CH17-472G23.1, ROPN1B, MKRN9P, TMEM8B, NPM1P38, RP11-32B5.2, TOR1AIP2, TVP23CP2, CTD-2008O4.1, NUDT11, GOLGA8VP, AP004289.2, PSMB4, BFSP1, UBA6, GK2,
NUPR2, LLPH, CACNA1C, PUDPP1, AP000351.3, CHRAC1, NDUFB10P1, DDX3P1, BGLAP, MORF4L2, OR8U8, CLSTN3, RP11-197B12.1, CHUK, CHIC2, CYP2C56P, SCHIP1, RP11-681H10.1, EAF1, IL17C, CDS2, RPF2P1, RPS3AP15, PHB1P9, RP11-572P18.1,
CFTR, SNRNP27, RP11-157J24.1, SRGAP2C, LDAF1, AC005189.6, RP11-345F18.1, CFI, MTCYBP14, RP11-78F17.3, PCNPP2, SET, RPS7P12, C2orf69P3, CUBNP1, PPP1CB, JAK3, AC005480.1, RP11-708H21.1, COPS8, LDHB, ABCB1, RIT1, AL078584.1, RP11-310H4.6,
UBXN2A, RP11-592P9.3, CCDC120, ANKRD28, RPL35AP3, TBC1D3B, USHBP1, CYP1A1, VDAC1P6, PHB1P18, UBA52P6, KIAA0232, RPL41, DLX2, CEACAM5, XPO6P1, DCUN1D1, AC079753.5, HELLS, NDUFA1, SEMA6D, PRADC1, PRELP, GSTA10P, KPNA3,
CASP7, PSMD10P3, TEX46, SNAPC1, EEF1A1P7, MAPK1IP1L, NRIP3, EEF1A1P19, RPL7P23, MAP6, SKP1, POLR1F, C1orf56, CCDC68, ASCC2, ARID3C, AL590762.10, RP3-425P12.4, CHRM3, RPS18, CA5B, CIMAP2, SLC67A2, RP11-430A19.2, AC093850.1,
MIDEAS, NPEPPS, LGALS7B, WDR83OS, HMGN2P35, RPL3, STOML2, RPL22P19, ATRAID, RP11-472I20.5, MT1A, RPL12P26, WEE1, ESPNP, BMP7, EEF1A1P8, PTK2, RP11-23E10.4, TPRKB, BTBD3, SRP14, CCDC175, RP5-875O13.7, LRRC74A, ZNF385C,
RP11-21C4.4, CD109, PPP1R1C, MDM4, C16orf54, RPL30P7, PLA2G1B, ZNF160, RP13-461N9.2, ZNF202, CCDC38, RP13-198D9.4, RP11-362F19.2, NDUFA6, MAPRE2, ERN2, RPL21, MBIP, CH17-13I23.2, ETV2, RPL23A, BLOC1S2, CDC42P1, CAGE1, TTC16,
JOSD2, TMSB4XP8, RPL7, EEF1A1P6, SPACA5, ACTG1P12, STMND1, KB-1592A4.16, VIL1, RP11-435P24.2, UROD, SYP, RPL7P9, ATG10, RGL3, DPPA5, NANOGNB, HTR2A, RP11-411B6.6, STON2, RPS3, ABCB5, RP11-198M15.1, IAH1, HNRNPA1P10,
MCTP1, NUP35, TMEM80, SEPTIN14P2, RP11-83J16.3, VN1R107P, ANXA13, RGS22, DAD1, C2orf68, LINC00674, RP1-278E11.3, RPL7AP30, NOS2P3, LDHAP4, SLC50A1, PDE6B, SLC1A2, MRPL48, TIMM21, FHIT, IBA57, FIGN, EEF1A1P24, EEF1A1P11,
POM121L13P, DUSP12, RP4-635E18.9, FCHO2, ARL2BPP10, CDKL3, PEAR1, BCS1L, EEF1A1P13, GLYATL1P2, U2AF1L4, PZP2P, RP11-368M16.8, GREM2, CWC15, DSC1, SNU13, RP11-617J18.1, RP11-344P13.3, EEF1A1P38, RP11-477L16.2, FNIP1, IQANK1, MCMDC2, EIF2S3
